Organism: Homo sapiens
Source: ChEA3 tissue library, upper GI
Content: genes co-expressed with the factor in samples of this tissue

Co-expressed genes (300):
MTRF1LP1, CHCHD2P3, TUBBP9, RP11-348H3.2, MTND1P15, RP1-140K8.2, RP11-366M4.17, RPL5P7, RP11-15B17.2, MTND2P32, ZNRF2P2, KCNA5, ZFP1, TPTE2P1, RP11-1029F8.1, TTC31, RPS2P35, RPL23AP93, ZNF603P, RPL21P112, AMD1P3, CCT4P2, CH17-431G21.1, RP11-315D16.2, NR1D2,
RPL23AP16, RP11-119F7.3, AC111200.2, RP11-507K12.1, BDNF, AC129778.2, SEC31B, HCFC2, RPA2, COQ5, C9orf40, CHCHD2P9, EEF1AKMT3, CDC23, CLEC2B, HLA-DQB2, REV1, ERLEC1, RP11-458I7.1, HNRNPA1P6, CEP85, DNM1, AC104451.2, HMGN1P10, B9D1,
RP11-48B14.1, RPS23P2, RPL18AP7, PANK2, RPL21P18, SCNM1, RPL18P11, RP11-576C12.1, GGNBP1, CACHD1, ROBO2, TCF12, MSL3, SYNRG, SLC35D2, KLF11, MTND6P3, NPIPB6, ANKRD39, RPL39L, DCN, SLC25A33, RPL34P27, NUP88, CEP63,
NACA2, PPM1B, RP11-686D22.7, GLIS2, MRPL10, SPOP, RPL7AP66, RPS4XP19, CPED1, CTC-559E9.6, CCNYL2, ZNF532, TSC1, H3C6, RP11-359H3.1, SPINK13, NDUFAF4, ZNF708, TSPAN16, CREB3L4, FAM151B, WDR73, GPR63, ZMAT4, RPL21P7,
PCDHGB8P, RPL21P123, GSK3B, EZH1, MZT1, DGKK, CCDC198, CEP78, NR1H3, AP000347.4, PRIMPOL, MTCL1, C1orf115, PSMC3IP, RBPMS2, RP11-564A8.4, TNS3, TFPT, NPHS1, HPS3, NUP54, HOXA5, RPL3P6, CYB5D2, MEIS3,
UBE2Q1, RARS1, HSD11B2, DDAH2, CTC-550B14.1, DNAJC28, ZNF41, HSDL2, ORMDL2, ZNF525, TATDN2, CRELD1, SH3BP5, RPLP2, ITPK1, RPL10P14, ADAM28, CEP120, NDUFS3, SREK1IP1, AMZ2, ZNF835, AC087650.1, CH17-296N19.1, L3MBTL4,
ISL2, RBM12B, ADPRM, RPLP0P6, IP6K2, MAP2K5, MKNK1, ZNF230, EEF1A1P12, CREM, OBSCN-AS1, DYDC1, RPP40, H4C8, DLX1, RP11-572P18.1, SEMA3D, DPY19L2P3, GPAT2, RP11-627K11.1, RP11-134K1.2, RBM20, LGR4, PDE4A, NIPSNAP3B,
ATXN1, TRMT61B, CDK6, FBXW10, RPL9P25, CNBD2, MMP24, KIF20B, VSX1, RPL35, CORO7, SYCP2, GTSE1, ZNF223, OLA1P3, RPL34P26, AGAP4, UBE2D1, NLRP3, AC010980.2, GMEB1, RP11-254B13.4, NLGN4X, CTDNEP1, CHD9,
POTEH, BCL2L11, GGA3, GLULP5, CSNK1G3, RPL21P116, SIAH1, RP11-129H15.4, SGK3, DNMBP, RP11-2G17.1, RP5-836E8.1, NPM1P51, RP11-122G18.9, CCZ1, SLC17A7, SUB1P1, ZNF804A, OR7E106P, BRD1, RCBTB1, SETP11, NR2F2, TMEM230, RPS3A,
CDC123, NAP1L1P1, NFIB, CFAP418, EPN2, STOML1, PTPN1, PIGL, RGS19, DYNLT1, ZFYVE16, PDE1A, HSPD1P10, NCF1C, SLC25A19, CFC1B, CLEC10A, SCRN3, ZNF529, C2orf68, GPSM1, FAHD2CP, FYRD1, MAML1, RPLP1P11,
EMC3, SYNC, CBX4, CEACAM4, RP11-624L12.1, ARMH4, TAMALIN, NDUFS1, RP1-296G17.3, CCN6, LILRA6, NDUFA11, CTB-50L17.14, TRH, DGUOK, GNG2, NSMCE3, CD200R1, IRGM, NCK2, RPL9P32, COPG2, LY86, RP11-51L5.2, RP11-232L2.1,
CCL3L3, FTLP6, LGR6, FANCI, IGHVII-20-3, SYTL3, NLE1, CCL3L1, RP11-395C3.1, HLA-DPB1, PTPN7, FMC1, RPS3AP6, RPL27AP8, PHF12, MCM10, CCDC85A, AC004824.1, AC004824.2, SPNS3, PSMG2, HNRNPA1P42, MON1A, FPGT-TNNI3K, TNKS

Transcription factor: ZSCAN9 (zinc finger and SCAN domain containing 9)
